Organism: Homo sapiens
Source: Harmonizome dataset NURSA Protein Complexes
Set type: protein complex
Association: protein-protein complex associations by identification of protein in complex recovered using IP-MS
Measurement: protein complex by immuno-precipitation followed by mass spectrometry

Genes (35):
- ACTG1 (actin gamma 1)
- ATF7IP (activating transcription factor 7 interacting protein)
- C2orf78 (chromosome 2 open reading frame 78)
- CPSF6 (cleavage and polyadenylation specific factor 6)
- CRAMP1 (cramped chromatin regulator 1)
- DDX39A (DExD-box helicase 39A)
- DDX5 (DEAD-box helicase 5)
- DDX6 (DEAD-box helicase 6)
- DNAH1 (dynein axonemal heavy chain 1)
- DRGX (dorsal root ganglia homeobox)
- EEF1A2 (eukaryotic translation elongation factor 1 alpha 2)
- FHL3 (four and a half LIM domains 3)
- HNRNPK (heterogeneous nuclear ribonucleoprotein K)
- HSPA5 (heat shock protein family A (Hsp70) member 5)
- HSPA6 (heat shock protein family A (Hsp70) member 6)
- JARID2 (jumonji and AT-rich interaction domain containing 2)
- LMNA (lamin A/C)
- MACROD2 (mono-ADP ribosylhydrolase 2)
- NDST3 (N-deacetylase and N-sulfotransferase 3)
- OR7D4 (olfactory receptor family 7 subfamily D member 4)
- POLR1B (RNA polymerase I subunit B)
- RBBP7 (RB binding protein 7, chromatin remodeling factor)
- RFC4 (replication factor C subunit 4)
- RUVBL1 (RuvB like AAA ATPase 1)
- RUVBL2 (RuvB like AAA ATPase 2)
- SMIM23 (small integral membrane protein 23)
- TMIGD1 (transmembrane and immunoglobulin domain containing 1)
- TRIM39 (tripartite motif containing 39)
- TUBA3E (tubulin alpha 3e)
- TUBB (tubulin beta class I)
- TUBB2A (tubulin beta 2A class IIa)
- TUBB4B (tubulin beta 4B class IVb)
- TUBB6 (tubulin beta 6 class V)
- UBA52 (ubiquitin A-52 residue ribosomal protein fusion product 1)
- WDFY1 (WD repeat and FYVE domain containing 1)

Set: BL2796 (CKLF)
